ccnd2
Homo sapiens, Harmonizome dataset GeneRIF Biological Term Annotations

cyclin D2. The protein encoded by this gene belongs to the highly conserved cyclin family, whose members are characterized by a dramatic periodicity in protein abundance through the cell cycle. Cyclins function as regulators of CDK kinases. Different cyclins exhibit distinct expression and degradation patterns which contribute to the temporal coordination of each mitotic event. This cyclin forms a complex with CDK4 or CDK6 and functions as a regulatory subunit of the complex, whose activity is required for cell cycle G1/S transition. This protein has been shown to interact with and be involved in the phosphorylation of tumor suppressor protein Rb. Knockout studies of the homologous gene in mouse suggest the essential roles of this gene in ovarian granulosa and germ cell proliferation. High level expression of this gene was observed in ovarian and testicular tumors. Mutations in this gene are associated with megalencephaly-polymicrogyria-polydactyly-hydrocephalus syndrome 3 (MPPH3). [provided by RefSeq, Sep 2014] (NCBI Entrez Gene Database, 894)

Set type: biological term
Association: gene-biological term associations from literature-supported statements describing functions of genes
Measurement: association by literature curation

Genes (25):
- ALDH2 (aldehyde dehydrogenase 2 family member)
- CCND1 (cyclin D1)
- CCND2 (cyclin D2)
- CCNE1 (cyclin E1)
- CDK4 (cyclin dependent kinase 4)
- CDKN1B (cyclin dependent kinase inhibitor 1B)
- CDKN2A (cyclin dependent kinase inhibitor 2A)
- CEP164 (centrosomal protein 164)
- E2F2 (E2F transcription factor 2)
- FOXL2 (forkhead box L2)
- GATA4 (GATA binding protein 4)
- HSPA5 (heat shock protein family A (Hsp70) member 5)
- IGL (immunoglobulin lambda locus)
- MDM2 (MDM2 proto-oncogene)
- MIR154 (microRNA 154)
- MIR206 (microRNA 206)
- MIRLET7A1 (microRNA let-7a-1)
- MYB (MYB proto-oncogene, transcription factor)
- PAX3 (paired box 3)
- RAD23B (RAD23 nucleotide excision repair protein B)
- RARB (retinoic acid receptor beta)
- SKI (SKI proto-oncogene)
- SMAD3 (SMAD family member 3)
- TRA (T cell receptor alpha locus)
- TRD (T cell receptor delta locus)
